Phenotype: heme levels decreased
Species: Caenorhabditis elegans
Database: WormBase phenotype annotations
Description: Animals exhibit a decrease in the amount of heme compared to control animals. Heme is any compound of iron complexed in a porphyrin (tetrapyrrole) ring.
Identifier: WBPhenotype:0002481
Synonyms: heme levels reduced
Parent terms: is a heme levels variant

Genes whose perturbation gives this phenotype (1):
- mrp-5 (Multidrug resistance-associated protein 5): (RNAi) WBPaper00049976
